# UACC62

Organism: Homo sapiens
Source: Harmonizome dataset CCLE Cell Line Gene CNV Profiles
Set type: cell line
Association: gene-cell line associations by copy number variation of gene across cell lines
Measurement: copy number variation by microarray

High copy number (190):
CFHR3, TRIOBP, PDXP, H1-0, GCAT, GALR3, ANKRD54, SH3BP1, NOL12, MIR658, MIR659, GGA1, EIF3L, SLC16A8, PICK1, BAIAP2L2, CNTNAP4, LGALS1, MIR4273, MICALL1, LINC00960, FRG2C, FAM86DP, PLA2G6, MIR1324,
ROBO1, EBLN2, LINC00870, MIR4534, SOX10, POLR2F, SHQ1, GXYLT2, PPP4R2, GPR27, PROK2, MIR1284, EIF4E3, CNTN3, RYBP, ZNF717, C22orf23, RPL10L, FOXP1, PTCHD1-AS, PDZRN3, TAFA4, MIR3136, TMF1, UBA3,
FRMD4B, ROBO2, LINC00971, EOGT, ARL6IP5, LMOD3, TAFA1, CBLB, APOL1, MYH9, MDGA2, MIR5704, ACKR4, UBA5, NPHP3, NPHP3-AS1, COL6A6, PIK3R4, ACAD11, NPHP3-ACAD11, ASTE1, MITF, TOPBP1, NUDT16, CDV3,
NUDT16L2P, LOC339874, BFSP2, NEK11, TF, DNAJC13, ACP3, ATP2C1, MRPL3, SNORA58, SRPRB, COL6A5, TENM1, GSC, C3orf36, RAB6B, SERPINA3, SERPINA4, SERPINA5, SERPINA13P, AMOTL2, SLCO2A1, ANAPC13, MIR4788, KY,
CEP63, SERPINA11, SERPINA1, SERPINA12, RYK, PCCB, SERPINA9, RAB7A, COL6A4P2, LOC653712, CFAP92, ACAD9, GP9, EFCC1, RAB43, CNBP, SEC61A1, LOC90246, MSL2, GSTT4, LINC00698, RHO, H1-8, EFCAB12, MBD4,
IFT122, TRH, TMCC1-DT, GATA2, DNAJB8-AS1, DNAJB8, H1-10-AS1, HMCES, COPG1, H1-10, ISY1, STAG1, ISY1-RAB43, RUVBL1, RPN1, LINC01565, SNORA7B, RPL32P3, EPHB1, PLXND1, EEFSEC, IL20RB, SOX14, PPP2R3A, A4GNT,
FOXL2NB, FOXL2, TMCC1, SLC35G2, NME9, NCK1, PRR23B, PRR23C, PRR23A, CLDN18, PISRT1, DBR1, ARMC8, DZIP1L, MRAS, SNTN, C3orf49, THOC7, BPESC1, SYNPR, ATXN7, PATJ, NMNAT3, RBP1, RBP2,
MAGI1-AS1, PRICKLE2-AS3, ESYT3, FAIM, CEP70, SYNPR-AS1, PSMD6-AS2, PXYLP1, SLC25A36, PSMD6, TRIM42, MRPS22, COPB2, PIK3CB, PRICKLE2-AS2

Low copy number (79):
- WDR11-DT (WDR11 divergent transcript)
- HPSE2 (heparanase 2 (inactive))
- REXO6P (RNA exonuclease 6, pseudogene)
- LNX2 (ligand of numb-protein X 2)
- MYPN (myopalladin)
- STOX1 (storkhead box 1)
- STOX2 (storkhead box 2)
- NBEA (neurobeachin)
- CLCA4 (chloride channel accessory 4)
- TCF7L2 (transcription factor 7 like 2)
- TSPAN14 (tetraspanin 14)
- COL13A1 (collagen type XIII alpha 1 chain)
- POTEG (POTE ankyrin domain family member G)
- PEAK1 (pseudopodium enriched atypical kinase 1)
- LIPK (lipase family member K)
- NETO1 (neuropilin and tolloid like 1)
- SPRNP1 (shadow of prion protein pseudogene 1)
- SYCE1 (synaptonemal complex central element protein 1)
- CCSER1 (coiled-coil serine rich protein 1)
- LIN52 (lin-52 DREAM MuvB core complex component)
- MAGEB6 (MAGE family member B6)
- VENTXP1 (VENT homeobox pseudogene 1)
- MAGEB18 (MAGE family member B18)
- FER1L6-AS1 (FER1L6 antisense RNA 1)
- ASB13 (ankyrin repeat and SOCS box containing 13)
- FAM110B (family with sequence similarity 110 member B)
- ARL17A (ARF like GTPase 17A)
- NSFP1 (N-ethylmaleimide-sensitive factor pseudogene 1)
- FER1L6 (fer-1 like family member 6)
- CLEC4C (C-type lectin domain family 4 member C)
- ZNF804B (zinc finger protein 804B)
- EML6 (EMAP like 6)
- COLEC12 (collectin subfamily member 12)
- CNTNAP3B (contactin associated protein family member 3B)
- FAM149A (family with sequence similarity 149 member A)
- GOLGA6L9 (golgin A6 family like 9)
- RPS17 (ribosomal protein S17)
- SGSM3 (small G protein signaling modulator 3)
- LOC284395
- PCDH9 (protocadherin 9)
- GABRA3 (gamma-aminobutyric acid type A receptor subunit alpha3)
- CCZ1B (CCZ1B vacuolar protein trafficking and biogenesis associated)
- ADAMTS17 (ADAM metallopeptidase with thrombospondin type 1 motif 17)
- AACSP1 (acetoacetyl-CoA synthetase pseudogene 1)
- SUPV3L1 (Suv3 like RNA helicase)
- SRGN (serglycin)
- VPS26A (VPS26 retromer complex component A)
- GALNTL6 (polypeptide N-acetylgalactosaminyltransferase like 6)
- NBPF1 (NBPF member 1)
- COMTD1 (catechol-O-methyltransferase domain containing 1)
- VDAC2 (voltage dependent anion channel 2)
- SAMD8 (sterile alpha motif domain containing 8)
- TACR2 (tachykinin receptor 2)
- NEUROG3 (neurogenin 3)
- FAM241B (family with sequence similarity 241 member B)
- ODAM (odontogenic, ameloblast associated)
- FDCSP (follicular dendritic cell secreted protein)
- DDX21 (DExD-box helicase 21)
- KIFBP (kinesin family binding protein)
- HK1 (hexokinase 1)
- KLK15 (kallikrein related peptidase 15)
- SPATA31A6 (SPATA31 subfamily A member 6)
- DUSP13B (dual specificity phosphatase 13B)
- CSN2 (casein beta)
- CSN1S1 (casein alpha s1)
- SNRPD1 (small nuclear ribonucleoprotein D1 polypeptide)
- HTN1 (histatin 1)
- STATH (statherin)
- HTN3 (histatin 3)
- CSN1S2BP (casein alpha s2 like B, pseudogene)
- PRR27 (proline rich 27)
- LINC00907 (long independently transcribed non-coding RNA 907)
- MYOZ1 (myozenin 1)
- MRPS16 (mitochondrial ribosomal protein S16)
- DNAJC9 (DnaJ heat shock protein family (Hsp40) member C9)
- PLA2G12B (phospholipase A2 group XIIB)
- OIT3 (oncoprotein induced transcript 3)
- DDX50 (DExD-box helicase 50)
- MIR4676 (microRNA 4676)
